Organism: Mus musculus
Source: MouseCyc, ConsensusPathDB

Genes (3):
Gne Hoga1 Npl

Pathway: N-acetylneuraminate and N-acetylmannosamine degradation
